Organism: Canis lupus familiaris
Source: Gene Ontology annotations
Aspect: biological process
Evidence codes: IEA electronic annotation

Genes annotated directly: involved in, IEA (9):
CTNNB1, DLL4, FZD9, KDM1A, LHX2, NR2E1, PROX1, RASSF10, TOX

Further genes annotated to more specific terms (11):
- SMARCD3 (SWI/SNF related, matrix associated, actin dependent regulator of chromatin, subfamily d, member 3)
- DCT (dopachrome tautomerase)
- NCAN (neurocan)
- VCAN (versican)
- ACAN (aggrecan)
- HAPLN2 (hyaluronan and proteoglycan link protein 2)
- HAPLN4 (hyaluronan and proteoglycan link protein 4)
- HAPLN1 (hyaluronan and proteoglycan link protein 1)
- BCAN (brevican)
- FZD3 (frizzled class receptor 3)
- DISC1 (DISC1 scaffold protein)

GO term: positive regulation of neural precursor cell proliferation
Any process that activates or increases the frequency, rate or extent of neural precursor cell proliferation.
Identifier: GO:2000179
Parent terms: is a positive regulation of cell population proliferation; is a regulation of neural precursor cell proliferation
Regulates: positively regulates neural precursor cell proliferation
Child terms with annotated genes: positive regulation of neuroblast proliferation (13)
